Transcription factor: AKAP8L (A-kinase anchoring protein 8 like)
Species: Homo sapiens
Database: ChEA3 tissue library, ovary
Content: genes co-expressed with the factor in samples of this tissue

Co-expressed genes (300):
WIZ, BRD4, PKN1, FGFRL1, RASSF10, CHERP, ADGRL1, RFX1, MYO9B, CC2D1A, ATN1, ULK1, PTPN23, PIGQ, TBC1D16, MC1R, MAP1S, HACL2, PRR12, CASKIN2, DCAF15, DENND4B, CAPN10, CRTC1, ZNF316,
ZSWIM4, WDR6, NCOR2, TRMT1, CTD-2105E13.6, TMEM201, UBE2O, ABHD8, PTOV1, YJU2B, SETD1A, OSBPL7, LAMA5, TMEM175, MIB2, C1QTNF12, NEURL4, EFEMP2, NISCH, CICP14, ATP13A1, GAA, PACS2, TMC5, FBN3,
RIPOR3, TSC2, PAX8, TMEM86B, CLIP3, AHDC1, RAB40C, SCRN2, DMWD, DHX34, MEX3A, LTBP4, KLHL25, IDUA, ADCY5, INTS1, MED26, CROCC, SIN3B, EMC10, ZNF513, GIPC1, RTEL1-TNFRSF6B, ABCA2, B4GALNT4,
PLEKHG5, ZBTB12, FZD2, RPTOR, PLXNB1, DDX11, IFT140, AC007192.4, TRAPPC12, NOTCH3, C1orf159, PALM3, NR2F6, HDAC5, NT5DC2, WFS1, MED16, FBXL19, PASK, PHRF1, PCNX3, GPR153, SEMA4C, SKI, WASH6P,
MAU2, ANKRD20A11P, TNFRSF25, LIMS2, PLXND1, COL6A1, PEX10, FKBP8, DTX2P1, DNAJC5, DMPK, ARHGEF17, SLC27A1, CEP131, ZNF580, ANAPC5, RAB11B, CBX2, COL6A2, FAAP100, TNK2, LRFN3, WRAP73, SOX13, KCNJ12,
E4F1, PLXNA1, FAAP20, RERE, INF2, FAM171A2, TOP3B, ZNF628, NACC1, ZNF444, MAMDC4, PITPNM1, TRMT61A, CHPF, TBC1D17, PKD1P6, CORO1B, CLDN3, PIK3R2, TESK1, WDR24, AKT1, POFUT2, CSNK1D, GPR137,
TTYH3, ZIC1, BAIAP3, PFKL, WASH2P, SYNGAP1, NCDN, SRCAP, RHBDF1, RBM38, ASPNAT, EHMT1, SETD1B, MICALL2, LRPAP1, SLC38A10, BTBD2, SPG7, KMT5C, ARFGAP1, KMT2D, SLC19A1, WASH3P, HCFC1, SLC25A29,
POMGNT2, MORN1, SLC26A1, SOX12, OBSCN, ZNF497, LAMB2, BRAT1, UPF1, TELO2, UCK1, PRPF40B, CLDN9, ISYNA1, ELOA3P, CLSTN1, LLGL1, LONP1, SCNN1D, SDK2, MMP23A, ARHGAP39, UTP3, DGKZ, ADAM8,
CHFR, ABHD16B, ZNF687, FZR1, LRP3, EP400, FAM20C, CD276, DGKQ, CRAMP1, TNFRSF1A, GET4, MEGF6, LOXL3, CFAP410, ARFRP1, CCDC85C, JMJD7-PLA2G4B, FAM43A, NPRL3, GLI4, MOB2, CLSTN3, CACNA2D2, CH507-9B2.5,
CNOT3, PRKCZ, BRD1, ZBTB17, MYPOP, FSCN2, TMEM259, IQCN, TYK2, SLC6A8, GJC2, KLHL26, SIX5, ANAPC2, TCHH, BRF1, IGSF8, CAMSAP3, P2RY2, CHTF18, CTD-2192J16.24, TEDC1, TBCD, AGRN, LRSAM1,
NELFA, PPP1R37, MRI1, LRWD1, ZNF324, SLC2A6, LTBP3, ERF, PABPC1L, ELL, EXOC3, THAP8, SLC12A7, VANGL2, TIMM29, SCAP, LRRTM1, ZDHHC8, MOGS, ANO9, MRPL28, TMEM184A, RHCG, JMJD4, SEPTIN9,
LCNL1, RNF44, MZF1, CCDC92, KDM4B, ESPN, FBXW9, OVOL3, GMPPB, DVL3, CLDN5, PGAP6, ATG101, VPS9D1, TBC1D10B, NELFB, CDC42BPB, SH3TC1, PLXNB2, TUBB4A, ZNF853, ARRDC1, CRLF1, PRICKLE3, CTBP1
